Organism: Homo sapiens
Source: Harmonizome
Gene-disease associations curated from genetic association studies

candidiasis, vulvovaginal; recurrence: MBL2
  disease cluster belonging to disease group unknown (Genetic Association Database)
graves disease; graves ophthalmopathy; orbital diseases: PPARG
  disease cluster belonging to disease group immune (Genetic Association Database)
cocarcinogenesis; stomach neoplasms: CYP1A1, GSTM1
  disease cluster belonging to disease group cancer (Genetic Association Database)
adenocarcinoma; carcinoma, squamous cell; colorectal neoplasms; squamous cell carcinoma: KRAS, SMAD4
  disease cluster belonging to disease group cancer (Genetic Association Database)
tropical calcific pancreatitis: SPINK1
infection; kidney failure, acute: IL10, IL1B, IL6, TNF
  disease cluster belonging to disease group infection (Genetic Association Database)
blood platelet disorders; cardiovascular diseases: ITGB3
  disease cluster belonging to disease group cardiovascular (Genetic Association Database)
birth weight; hyperglycemia; pregnancy complications; pregnancy in diabetics: GCK, TCF7L2
  disease cluster belonging to disease group unknown (Genetic Association Database)
cholesterol, ldl; cholesterol, total; apolipoproteins: PPARA
  disease cluster belonging to disease group metabolic (Genetic Association Database)
diabetes mellitus, insulin-dependent; diabetes mellitus, type 1; diabetic nephropathies; diabetic nephropathy; diabetic neuropathies; diabetic retinopathy: GNB3
  disease cluster belonging to disease group immune (Genetic Association Database)
pleural tuberculosis; tuberculosis, pleural: SLC11A1
  disease cluster belonging to disease group unknown (Genetic Association Database)
lymphadenitis; mycobacterium infections; periodontitis: CXCL8, IL10, IL1B
  disease cluster belonging to disease group infection (Genetic Association Database)
chronic renal failure; death, sudden, cardiac; kidney failure, chronic; long qt syndrome; sudden cardiac death: ACE, AGT, AGTR1
  disease cluster belonging to disease group unknown (Genetic Association Database)
infant, premature, diseases: ACE, AGTR1, ESR1, IL6
arthritis, rheumatoid; cardiovascular diseases; obesity: IL6
  disease cluster belonging to disease group immune (Genetic Association Database)
adenocarcinoma; chromosome aberrations; lung neoplasms: EGFR
  disease cluster belonging to disease group cancer (Genetic Association Database)
pai-1 levels: ACE, SERPINA1, SERPINE1
  disease cluster belonging to disease group metabolic (Genetic Association Database)
peripheral arterial disease; peripheral arterial diseases: HIF1A
  disease cluster belonging to disease group cardiovascular (Genetic Association Database)
chronic ulcerative colitis; colitis, ulcerative; crohn disease; crohn's disease;: NOD2
  disease cluster belonging to disease group immune (Genetic Association Database)
fetal growth retardation; infant, premature, diseases; intrauterine growth retardation; sepsis; systemic infection: MBL2
  disease cluster belonging to disease group unknown (Genetic Association Database)
body weight; cystic fibrosis; growth disorders: CFTR
  disease cluster belonging to disease group unknown (Genetic Association Database)
deafness; hearing loss; hearing loss, sensorineural: GJB2, NR4A2, SLC26A4
  disease cluster belonging to disease group other (Genetic Association Database)
htlv-i infections; paraparesis, tropical spastic; spinal cord diseases: IL10, IL6
  disease cluster belonging to disease group infection (Genetic Association Database)
carcinoma, squamous cell; gingival neoplasms; mandibular neoplasms; mouth neoplasms; squamous cell carcinoma; tongue neoplasms: PIK3C2A
  disease cluster belonging to disease group cancer (Genetic Association Database)
thyroid associated orbitopathy: CTLA4
  disease cluster belonging to disease group metabolic (Genetic Association Database)
alpha-thalassemia; anemia, sickle cell; glucosephosphate dehydrogenase deficiency; hemolysis; stroke: HBA1, HBB
  disease cluster belonging to disease group hematological (Genetic Association Database)
myeloproliferative disorders; venous thrombosis: JAK2
  disease cluster belonging to disease group unknown (Genetic Association Database)
leukemia, myeloid; recurrence: CTLA4
  disease cluster belonging to disease group cancer (Genetic Association Database)
non-secretor status: FUT2, FUT3
  disease cluster belonging to disease group other (Genetic Association Database)
malignant cystosarcoma phyllodes and soft tissue sarcoma: TP53
  disease cluster belonging to disease group other (Genetic Association Database)

Collection: GAD Gene-Disease Associations
